Organism: Homo sapiens
Source: Enrichr library DisGeNET
Set type: genes associated with a disease
Resource: https://www.disgenet.org

Genes (24):
IL10RA, EDNRB, IGF1, HLA-DOA, RBM45, SLC22A4, STAT1, CXCL8, ALOX5, CTLA4, TTC7A, IL10, OPLAH, VEGFA, ITGB2, CDX2, KLKB1, SPI1, CSF3, HLA-DRB1, CDX1, NLRC4, IL10RB, STX2

Gene list: Enterocolitis
